GO term: positive regulation of protein export from nucleus
Species: Saccharomyces cerevisiae S288C
Database: Gene Ontology annotations
Description: Any process that activates or increases the frequency, rate or extent of directed movement of proteins from the nucleus into the cytoplasm.
Identifier: GO:0046827
Synonyms: positive regulation of protein export from cell nucleus; positive regulation of protein export out of nucleus; positive regulation of protein transport from nucleus to cytoplasm; positive regulation of protein-nucleus export; up regulation of protein export from nucleus; up-regulation of protein export from nucleus
Parent terms: is a positive regulation of nucleocytoplasmic transport; is a regulation of protein export from nucleus; is a positive regulation of intracellular protein transport
Regulates: positively regulates protein export from nucleus
Aspect: biological process
Evidence codes: IMP mutant phenotype

Genes annotated directly (2):
- FUS3 (mitogen-activated serine/threonine-protein kinase FUS3): involved in, IMP (has input FUS2) PMID:22588722
- CSE1 (importin-alpha export receptor): involved in, IMP PMID:15602554
